# VITAMIN K3

Organism: Homo sapiens
Source: DGIdb

Targets (29):
- ALDH1A1 (aldehyde dehydrogenase 1 family member A1): DTC
- AOX1 (aldehyde oxidase 1): TTD
- AR (androgen receptor): DTC
- ATXN2 (ataxin 2): DTC
- BLM (BLM RecQ like helicase): DTC
- CYP1A2 (cytochrome P450 family 1 subfamily A member 2): DTC
- CYP2C19 (cytochrome P450 family 2 subfamily C member 19): DTC
- CYP2D6 (cytochrome P450 family 2 subfamily D member 6 (gene/pseudogene)): DTC
- EHMT2 (euchromatic histone lysine methyltransferase 2): DTC
- F10 (coagulation factor X): TEND
- F2 (coagulation factor II, thrombin): TEND
- F7 (coagulation factor VII): TEND
- F9 (coagulation factor IX): TEND
- GGCX (gamma-glutamyl carboxylase): TEND, TdgClinicalTrial
- HBB (hemoglobin subunit beta): DTC
- MAOA (monoamine oxidase A): DTC
- MAOB (monoamine oxidase B): DTC
- MAPT (microtubule associated protein tau): DTC
- NFE2L2 (NFE2 like bZIP transcription factor 2): DTC
- NQO1 (NAD(P)H quinone dehydrogenase 1): TEND
- NQO2 (N-ribosyldihydronicotinamide:quinone dehydrogenase 2): TEND
- PPARD (peroxisome proliferator activated receptor delta): DTC
- PROC (protein C, inactivator of coagulation factors Va and VIIIa): TEND
- PROS1 (protein S): TEND
- PROZ (protein Z, vitamin K dependent plasma glycoprotein): TEND
- TP53 (tumor protein p53): DTC
- VDR (vitamin D receptor): DTC
- VKORC1 (vitamin K epoxide reductase complex subunit 1): TEND, TdgClinicalTrial
- VKORC1L1 (vitamin K epoxide reductase complex subunit 1L1): TEND, TdgClinicalTrial
